PMC8423434-mmc7.xlsx-OCT4 Primed-Genes N 912 POU5F1
Homo sapiens, Enrichr library Rummagene transcription factors

Study: PMC8423434
Set type: gene sets mined from supplementary tables of open-access papers
Resource: https://rummagene.com/

Genes (629):
A4GALT ABCA1 ABCA12 ABCC12 ABLIM2 ACTL7B ACTR3B ADAMTS10 ADCY8 ADCYAP1 ADGRB3 ADGRG2 ADGRG7 ADRA2C AFAP1L2 AFF1 AFF2 AGTR2 AHCY AHI1 AKAIN1 ALDH1A2 ANAPC10 ANK2 ANKRD1
ANKRD17 ANXA1 ANXA5 AP2A2 AP3B1 APOBEC3B APOBEC3D APOBEC3F APOBEC3G APOBEC3H AQP4 ARHGAP32 ARHGAP42 ARHGEF10L ARHGEF12 ARHGEF38 ARID1B ARMC2 ARPC5 ASAP1 ASPNAT ATF7IP ATG10 ATP6AP2 ATP8A2
ATRX B3GNT7 B4GALT5 BCKDHB BCL11A BCOR BDH1 BEX4 BHLHE22 BIRC8 BLCAP BMP15 BMP2 BMP4 BMPR1A BMPR2 BMS1 BOD1L1 BORA BRI3 BRINP1 BRINP2 BRS3 BUB1 BUD13
C1GALT1 C1QL2 CA10 CACNA2D1 CACNG3 CADPS CALCRL CALD1 CAMK2D CANT1 CAPN3 CASZ1 CBLB CBY2 CCDC33 CCDC6 CCDC63 CCNH CD200 CD82 CD99L2 CDC14B CDC14C CDH11 CDH18
CDH19 CDH2 CDH4 CDH8 CDK14 CDKN3 CDX1 CDYL CFAP157 CFAP47 CLDN2 CLDN9 CLEC3A CLEC4E CLEC5A CLINT1 CMC1 CMYA5 CNBD1 CNKSR2 CNOT12 CNTN5 CNTNAP5 COBL COL15A1
COL28A1 COL4A3 COLEC12 COXFA4L2 CPEB4 CPXCR1 CPXM2 CRYGN CTAG1A CTAG1B CTNNB1 CTPS2 CUL1 CYLC2 CYP46A1 DACH1 DAGLB DDAH1 DDR2 DDX18 DDX43 DDX46 DEFB115 DENND1A DENND1B
DLC1 DMAC1 DNAH14 DNAJB6 DOCK3 DPH6 DPP10 DPPA5 DSC3 DUSP29 DUSP6 DYNC1I1 DYSF E2F7 EFHC2 EFHD2 EFS EIF1B ELF2 ELL ELMO1 ELP3 EML1 EMP1 ENTREP2
EPB41L5 EPHA4 EPHB1 EQTN ESM1 ESR1 ESRRG ETS1 ETV6 FABP7 FAM110B FAM135B FAM163A FAM219A FAM222B FAM227B FAM78B FAT4 FBRS FBXO32 FCHO1 FEZF1 FGF7 FHDC1 FHIP1A
FLAD1 FLRT1 FOXI3 FOXN2 FOXP1 FUT9 FZD7 GABRA5 GABRQ GALNT17 GALNTL6 GAS1 GBA1 GBX2 GCFC2 GDAP1 GDE1 GDI2 GFPT1 GFRAL GGACT GHSR GIMAP5 GJA8 GOLGA4
GPAT3 GPC1 GPC4 GPD2 GPRC5B GRHL3 GRIA1 GSDME GSTA1 GSTA2 GSTA3 GSTA5 GSX2 GUCY2F HAO2 HBP1 HCN4 HCRTR2 HDAC2 HELT HHAT HHIPL2 HIKESHI HNRNPA3 HOXA1
HOXA2 HOXB1 HOXD12 HPCAL4 HS3ST4 HS3ST5 HSD17B4 HTR1F HTR2C HYDIN ICE1 IDH3A IFITM2 IFITM3 IL1R1 IL1RAP IL20RA IMPG1 INO80D INSC INSIG1 INTS6L ITPRID1 ITPRIP JAG2
JARID2 KANK4 KCND2 KCNJ2 KCNMB4 KCNN2 KCNU1 KDELR2 KDM2B KDM4A KIAA1217 KIF21A KIFBP KLF13 KLF7 LAMA2 LAMA3 LAMB1 LANCL2 LANCL3 LARGE2 LAX1 LBR LDB2 LEFTY1
LEFTY2 LGI2 LHFPL1 LHX8 LIMCH1 LMBR1 LMBRD1 LMX1B LNPK LRFN3 LRFN5 LRIG1 LRMDA LRRFIP1 LRRIQ3 LRRN2 LRRN3 LSM11 LY96 LYN LYRM2 LYZL1 LYZL2 MAD2L1 MAGED2
MALRD1 MAPKAP1 MARCKS MBNL3 MBP MC4R MCTP2 MED12 MEF2D MFAP3 MID1 MIS18BP1 MMS22L MOCS1 MPC1 MRGPRX2 MRGPRX3 MRPL19 MRPL20 MRPS5 MYO1E MYPN NAA20 NADSYN1 NAGA
NANOG NANOGP1 NANOGP8 NAT1 NAT2 NAV2 NAV3 NBEA NCAM2 NCAN NCOR2 NDUFV2 NEDD4L NEGR1 NIPA2 NKAIN2 NKAIN3 NMNAT2 NOBOX NOL4 NOVA1 NOVA2 NR2F2 NR5A2 NRARP
NRXN1 NSD1 NTRK2 NTRK3 NXN OBI1 OPALIN OPRK1 OR4C12 OSTF1 OTUD3 OXSR1 PABIR1 PAK1 PARVB PAX9 PCBP1 PCDH18 PCDH7 PCDH9 PCSK2 PDCL3 PEG10 PHC1 PHIP
PHLDA1 PIK3R3 PIM1 PIP5K1C PITPNM3 PKIA PLAAT5 PLCH1 PLEKHG2 PLEKHG6 PLG PLXNA2 PMAIP1 PMFBP1 POU3F1 POU3F2 POU3F4 POU5F1 POU5F1B PPP1R12B PPP1R1B PPP1R3A PPP2R2C PPP4R3C PRDM14
PRDM5 PRG4 PRICKLE1 PRIMA1 PRKAG2 PRNP PRRC2C PRSS48 PSAT1 PTCH1 PTCHD4 PTER PTPDC1 PTPRG PTPRZ1 RAC2 RAD51AP2 RALGAPA2 RAP2C RAPGEF2 RASGRF2 RBFOX1 RBM20 RBM39 RCC2
RERE REST RFX8 RGMA RGS6 RHBDL3 RHOU RND3 RNF169 RNF212B RNF220 ROBO1 RORA RPGRIP1 RPH3A RPP25L RRAS2 RTL3 RTP4 RXFP2 SALL3 SAMD4A SAMD5 SASH1 SCHIP1
SCN2A SDK1 SEM1 SEMA3A SEMA3E SEPHS1 SERF1A SERF1B SFRP2 SFXN1 SGK1 SH3PXD2B SHB SHCBP1L SHISA2 SHROOM2 SLBP SLC10A2 SLC13A1 SLC15A2 SLC22A1 SLC22A16 SLC26A7 SLC2A14 SLC2A3
SLC35D3 SLC38A6 SLC4A5 SLC4A7 SLC60A2 SLCO3A1 SLITRK2 SLMAP SLTM SMAD2 SMAD7 SMARCA1 SMARCA2 SMIM10 SMIM10L2A SMIM10L2B SMN1 SMN2 SMPD1 SMPDL3A SMURF1 SMYD3 SNAI2 SNRPN SNURF
SNX13 SNX16 SNX5 SNX8 SORBS2 SORCS1 SOX11 SOX2 SOX9 SPATA13 SPINK2 SRC SRRM4 SRSF4 SS18 SSR3 STAT3 STAU2 STIM2 STXBP5 SULF2 SUMO1 SYNDIG1 SYNPR TAFA2
TARS1 TBPL1 TBX15 TBX18 TBXT TDRD5 TENM1 TENM2 TERF1 TESPA1 TFAP2C TGIF2LX TGIF2LY THSD7B TIAM2 TLK1 TMEM117 TMEM132D TMEM144 TMEM161B TMEM200C TMEM47 TMPRSS11E TNFSF14 TOM1L1
TP53BP2 TPTE TPTE2 TRDN TRIM42 TRIM71 TRMT11 TSEN15 TSHZ2 TSN TSPAN13 TUSC1 UBA1 UBD UBE2D2 UGGT2 UGT8 UMPS UNC5D USP7 UST UTS2 VCAM1 VIT VOPP1
VWDE WAPL WDFY3 WEE1 WNT5B WNT8A WWOX XCL1 XCL2 XIAP XIRP2 YWHAZ ZBTB37 ZBTB4 ZC3H13 ZCCHC13 ZFAND3 ZMIZ2 ZNF24 ZNF366 ZNF385B ZNF521 ZNF608 ZNF7 ZSCAN2
ZSCAN5A ZSCAN5B ZSCAN5C ZSCAN5DP
